GO term: neuron maturation
Species: Macaca mulatta
Database: Gene Ontology annotations
Description: A developmental process, independent of morphogenetic (shape) change, that is required for a neuron to attain its fully functional state.
Identifier: GO:0042551
Parent terms: is a cell maturation; part of neuron development
Child terms with annotated genes: neuron remodeling (7); neuronal ion channel clustering (6)
Aspect: biological process
Evidence codes: IBA biological aspect of ancestor; IEA electronic annotation

Genes annotated directly (5):
- ACTL6B (actin like 6B): involved in, IEA
- B4GALT5 (beta-1,4-galactosyltransferase 5): involved in, IEA
- B4GALT6 (beta-1,4-galactosyltransferase 6): involved in, IEA
- LGI4 (leucine rich repeat LGI family member 4): involved in, IBA
- SRRM4 (serine/arginine repetitive matrix 4): involved in, IBA

Further genes annotated to more specific terms (13):
- C3 (complement C3)
- EDNRA (endothelin receptor type A)
- RND1 (Rho family GTPase 1)
- SCLT1 (sodium channel and clathrin linker 1)
- MYOC (myocilin)
- CNTN2 (contactin 2)
- EPHA8 (EPH receptor A8)
- NRCAM (neuronal cell adhesion molecule)
- SCARF1 (scavenger receptor class F member 1)
- KCNIP2 (potassium voltage-gated channel interacting protein 2)
- ANKS1A (ankyrin repeat and sterile alpha motif domain containing 1A)
- ADGRB3 (adhesion G protein-coupled receptor B3)
- DLG2 (discs large MAGUK scaffold protein 2)
